Organism: Bos taurus
Source: Gene Ontology annotations
Aspect: biological process
Evidence codes: IBA biological aspect of ancestor

Genes annotated directly (2):
- FA2H (fatty acid 2-hydroxylase): involved in, IBA
- MYRF (myelin regulatory factor): involved in, IBA

GO term: central nervous system myelin maintenance
The process in which the structure and material content of mature central nervous system myelin is kept in a functional state.
Identifier: GO:0032286
Synonyms: central nervous system myelin sheath maintenance; myelin maintenance in central nervous system
Parent terms: is a myelin maintenance; part of central nervous system myelination
